Organism: Homo sapiens
Source: MSigDB 2026.2.Hs, KEGG MEDICUS pathways

Members (37):
ACTN1, ACTN4, COL1A1, COL1A2, COL2A1, COL4A1, COL4A2, COL4A3, COL4A4, COL4A5, COL4A6, COL6A1, COL6A2, COL6A3, COL6A5, COL6A6, COL9A1, COL9A2, COL9A3, FERMT1, FERMT2, FERMT3, FLNA, FLNB, ITGA10,
ITGB1, LIMS1, LIMS2, PARVA, PARVB, PARVG, PTK2, PXN, SRC, TLN1, TLN2, VCL

Set: KEGG_MEDICUS_REFERENCE_INTEGRIN_ALPHA10BETA1_SIGNALING
Pathway Definition from KEGG: COL -> ITGA10+ITGB1 -> (Adaptor,FAK,Src). Integrin alpha10beta1 signaling. Pathway ID: N01989. Pathway type: Reference. Pathway class: nt06548 Integrin signaling.
Exact source: N01989
